Organism: Mus musculus
Source: Gene Ontology annotations
Aspect: molecular function
Evidence codes: IBA biological aspect of ancestor; IEA electronic annotation; IMP mutant phenotype; ISO sequence orthology

Genes annotated directly (3):
- Ch25h (cholesterol 25-hydroxylase): enables, IBA
- Faxdc2 (fatty acid hydroxylase domain containing 2): enables, IBA; ISO (part of cholesterol biosynthetic process) PMID:38488003
- Msmo1: enables, IMP (part of zymosterol biosynthetic process) PMID:23125191; IMP (part of zymosterol biosynthetic process) PMID:35128409; IEA; IBA; 2 more

GO term: C-4 methylsterol oxidase activity
Catalysis of the reaction: 4,4-dimethyl-5alpha-cholest-7-en-3beta-ol + 6 Fe(II)-[cytochrome b5] + 5 H+ + 3 O2 = 4alpha-carboxy-4beta-methyl-5alpha-cholest-7-ene-3beta-ol + 6 Fe(III)-[cytochrome b5] + 4 H2O.
Identifier: GO:0000254
Synonyms: 4-methylsterol oxidase activity
Parent terms: is a oxidoreductase activity, acting on paired donors, with incorporation or reduction of molecular oxygen, another compound as one donor, and incorporation of one atom of oxygen
